Organism: Drosophila melanogaster
Source: Alliance of Genome Resources curated wild-type expression

Genes expressed here (9):
- bab1 (bric a brac 1): (third instar larval stage, in situ reporter) PMID:20698983
- mex1 (midgut expression 1): (larval stage, in situ reporter) PMID:32269334
- Mvl (Malvolio): (third instar larval stage, immunohistochemistry) PMID:16651563
- Myo61F (Myosin 61F): (wandering third instar larval stage, immunohistochemistry) PMID:17855510
- path (pathetic): (third instar larval stage, in situ reporter) PMID:20698983
- Ppn (Papilin): (embryonic stage 16, immunohistochemistry) PMID:12666201; (embryonic stage 16, RNA in situ) PMID:12666201; 2 more
- ps (pasilla): (third instar larval stage, in situ reporter) PMID:20698983
- Tab2 (TAK1-associated binding protein 2): (third instar larval stage, in situ reporter) PMID:20698983
- ZnT63C (Zinc transporter 63C): (third instar larval stage, immunohistochemistry) PMID:19325039

Further genes annotated to more specific terms (74):
cora, CG1273, Rbf, CG42673, Bcs1, lab, alpha-Spec, Usp12-46, Dh31, E2f1, Orct, drl, Acat2, Spt-I, trx, sn, MESR3, fng, E(spl)m2-BFM, TyrRII, MtnE, CG10300, Noa36, CG10479, CG11164,
ATP7, Kaz, PCNA, CG8562, Sulf1, MtnD, Bx, NPF, Tre1, bw, Vav, CG11811, CG15695, mRpL24, for, AhcyL1, Myd88, pHCl-2, ry, Mip, Sply, Fer2LCH, Apc2, LeuRS-m, Lis-1,
out, noc, Tsp42Ed, br, Cyt-c-p, kst, Fer1HCH, 5-HT7, Orp8, Orc5, CG11367, sgl, DopEcR, blo, SREBP, kay, comm, CG31098, dve, laza, RnrS, Ae2, Ugt37D1, COX5B

Structure: larval midgut enterocyte
Specialized epithelial cell of the embryonic/larval midgut. A large, polyploid, cuboidal or low-columnar epithelial cell with its nucleus in the middle and a mass of microvilli (brush border) on its apical surface. On its basal side, extensive infoldings of the plasma membrane form a labyrinth which fills the lower half of the cell. It is attached to adjacent enterocytes by smooth septate junctions.
Identifier: FBbt:00047181
Synonyms: embryonic/larval midgut EC; embryonic/larval midgut enterocyte
Parent terms: is a embryonic/larval midgut cell; is a larval enterocyte; is a midgut enterocyte; part of larval midgut epithelium
Child terms with annotated genes: embryonic/larval copper cell (19); embryonic/larval midgut interstitial cell (59); larval iron accumulating cell (7); embryonic/larval midgut large flat cell (7)
